# miRNA-mediated gene silencing (GO:0035195)

Organism: Homo sapiens
Source: miEAA, GO Annotations indirect mature

microRNAs (551):
hsa-let-7a-5p, hsa-let-7b-5p, hsa-let-7d-5p, hsa-let-7e-5p, hsa-let-7f-5p, hsa-miR-1-3p, hsa-miR-1-5p, hsa-miR-100-5p, hsa-miR-101-5p, hsa-miR-103a-3p, hsa-miR-106a-5p, hsa-miR-106b-5p, hsa-miR-107, hsa-miR-10a-3p, hsa-miR-10a-5p, hsa-miR-10b-5p, hsa-miR-1197, hsa-miR-1200, hsa-miR-122-5p, hsa-miR-1229-3p, hsa-miR-1233-5p, hsa-miR-1238-3p, hsa-miR-124-3p, hsa-miR-1244, hsa-miR-1249-5p,
hsa-miR-1251-3p, hsa-miR-1252-3p, hsa-miR-1252-5p, hsa-miR-125b-2-3p, hsa-miR-125b-5p, hsa-miR-1264, hsa-miR-1270, hsa-miR-1271-3p, hsa-miR-1271-5p, hsa-miR-1273h-5p, hsa-miR-1279, hsa-miR-128-3p, hsa-miR-1285-3p, hsa-miR-1286, hsa-miR-129-5p, hsa-miR-1291, hsa-miR-1297, hsa-miR-1299, hsa-miR-1303, hsa-miR-1305, hsa-miR-130a-3p, hsa-miR-130a-5p, hsa-miR-130b-3p, hsa-miR-132-3p, hsa-miR-1321,
hsa-miR-138-2-3p, hsa-miR-139-5p, hsa-miR-143-5p, hsa-miR-146b-3p, hsa-miR-148a-3p, hsa-miR-148b-3p, hsa-miR-152-3p, hsa-miR-155-5p, hsa-miR-15a-3p, hsa-miR-15a-5p, hsa-miR-15b-5p, hsa-miR-16-5p, hsa-miR-17-5p, hsa-miR-181a-5p, hsa-miR-181b-5p, hsa-miR-181c-5p, hsa-miR-181d-5p, hsa-miR-182-5p, hsa-miR-1825, hsa-miR-183-5p, hsa-miR-185-5p, hsa-miR-186-3p, hsa-miR-186-5p, hsa-miR-18a-5p, hsa-miR-18b-5p,
hsa-miR-190a-5p, hsa-miR-190b-5p, hsa-miR-1915-5p, hsa-miR-192-5p, hsa-miR-193a-5p, hsa-miR-193b-3p, hsa-miR-193b-5p, hsa-miR-195-5p, hsa-miR-196a-3p, hsa-miR-196b-5p, hsa-miR-197-3p, hsa-miR-19a-3p, hsa-miR-19b-3p, hsa-miR-205-3p, hsa-miR-2052, hsa-miR-20a-5p, hsa-miR-20b-5p, hsa-miR-21-5p, hsa-miR-210-3p, hsa-miR-2113, hsa-miR-2116-5p, hsa-miR-2117, hsa-miR-212-3p, hsa-miR-215-5p, hsa-miR-216b-3p,
hsa-miR-218-5p, hsa-miR-22-5p, hsa-miR-221-3p, hsa-miR-222-3p, hsa-miR-224-5p, hsa-miR-23a-3p, hsa-miR-23b-3p, hsa-miR-23c, hsa-miR-24-3p, hsa-miR-2467-3p, hsa-miR-2682-3p, hsa-miR-26a-5p, hsa-miR-26b-5p, hsa-miR-27a-3p, hsa-miR-27b-3p, hsa-miR-299-5p, hsa-miR-29b-1-5p, hsa-miR-29c-3p, hsa-miR-301a-3p, hsa-miR-301b-3p, hsa-miR-302a-3p, hsa-miR-302a-5p, hsa-miR-302b-3p, hsa-miR-302b-5p, hsa-miR-302c-3p,
hsa-miR-302c-5p, hsa-miR-302d-3p, hsa-miR-302d-5p, hsa-miR-302e, hsa-miR-3074-5p, hsa-miR-30a-5p, hsa-miR-30b-3p, hsa-miR-30b-5p, hsa-miR-30c-1-3p, hsa-miR-30c-2-3p, hsa-miR-30c-5p, hsa-miR-30d-5p, hsa-miR-30e-5p, hsa-miR-31-3p, hsa-miR-31-5p, hsa-miR-3116, hsa-miR-3120-3p, hsa-miR-3121-3p, hsa-miR-3122, hsa-miR-3123, hsa-miR-3127-5p, hsa-miR-3130-5p, hsa-miR-3134, hsa-miR-3146, hsa-miR-3148,
hsa-miR-3150a-3p, hsa-miR-3150b-3p, hsa-miR-3151-5p, hsa-miR-3163, hsa-miR-3170, hsa-miR-3176, hsa-miR-3180-5p, hsa-miR-3182, hsa-miR-3187-3p, hsa-miR-3187-5p, hsa-miR-32-3p, hsa-miR-32-5p, hsa-miR-3200-5p, hsa-miR-320a-3p, hsa-miR-320b, hsa-miR-320c, hsa-miR-320d, hsa-miR-329-3p, hsa-miR-329-5p, hsa-miR-330-3p, hsa-miR-331-5p, hsa-miR-335-5p, hsa-miR-339-5p, hsa-miR-33a-3p, hsa-miR-34a-5p,
hsa-miR-361-5p, hsa-miR-3616-5p, hsa-miR-3619-3p, hsa-miR-362-3p, hsa-miR-3646, hsa-miR-3654, hsa-miR-3658, hsa-miR-3662, hsa-miR-3663-5p, hsa-miR-3666, hsa-miR-3667-3p, hsa-miR-3667-5p, hsa-miR-3668, hsa-miR-3671, hsa-miR-3674, hsa-miR-3678-3p, hsa-miR-3688-3p, hsa-miR-3689a-3p, hsa-miR-3689b-3p, hsa-miR-3689c, hsa-miR-369-3p, hsa-miR-370-3p, hsa-miR-371a-5p, hsa-miR-371b-5p, hsa-miR-372-3p,
hsa-miR-372-5p, hsa-miR-373-3p, hsa-miR-373-5p, hsa-miR-374a-5p, hsa-miR-374b-3p, hsa-miR-374b-5p, hsa-miR-375-3p, hsa-miR-378a-5p, hsa-miR-380-3p, hsa-miR-382-3p, hsa-miR-3913-5p, hsa-miR-3919, hsa-miR-3922-3p, hsa-miR-3925-3p, hsa-miR-3925-5p, hsa-miR-3926, hsa-miR-3934-3p, hsa-miR-3935, hsa-miR-3941, hsa-miR-3942-3p, hsa-miR-3942-5p, hsa-miR-3944-5p, hsa-miR-409-3p, hsa-miR-410-3p, hsa-miR-421,
hsa-miR-423-3p, hsa-miR-424-5p, hsa-miR-4252, hsa-miR-4259, hsa-miR-4260, hsa-miR-4269, hsa-miR-4272, hsa-miR-4273, hsa-miR-4275, hsa-miR-4276, hsa-miR-4295, hsa-miR-4300, hsa-miR-4306, hsa-miR-4307, hsa-miR-431-5p, hsa-miR-4310, hsa-miR-4314, hsa-miR-4316, hsa-miR-4421, hsa-miR-4423-5p, hsa-miR-4429, hsa-miR-4433a-3p, hsa-miR-4435, hsa-miR-4436a, hsa-miR-4438,
hsa-miR-4464, hsa-miR-4465, hsa-miR-4468, hsa-miR-4476, hsa-miR-4482-3p, hsa-miR-4482-5p, hsa-miR-4484, hsa-miR-4509, hsa-miR-450a-2-3p, hsa-miR-4510, hsa-miR-4511, hsa-miR-4514, hsa-miR-4519, hsa-miR-4528, hsa-miR-4533, hsa-miR-4534, hsa-miR-454-3p, hsa-miR-455-3p, hsa-miR-4635, hsa-miR-4643, hsa-miR-4644, hsa-miR-4652-3p, hsa-miR-4659a-3p, hsa-miR-4659b-3p, hsa-miR-4660,
hsa-miR-4666a-5p, hsa-miR-4666b, hsa-miR-4668-5p, hsa-miR-4677-5p, hsa-miR-4683, hsa-miR-4692, hsa-miR-4701-5p, hsa-miR-4703-5p, hsa-miR-4709-5p, hsa-miR-4717-3p, hsa-miR-4722-5p, hsa-miR-4725-5p, hsa-miR-4729, hsa-miR-4731-5p, hsa-miR-4732-5p, hsa-miR-4739, hsa-miR-4742-5p, hsa-miR-4747-5p, hsa-miR-4748, hsa-miR-4753-5p, hsa-miR-4755-3p, hsa-miR-4756-3p, hsa-miR-4756-5p, hsa-miR-4775, hsa-miR-4776-5p,
hsa-miR-4778-5p, hsa-miR-4779, hsa-miR-4781-3p, hsa-miR-4782-5p, hsa-miR-4784, hsa-miR-4795-3p, hsa-miR-4796-3p, hsa-miR-4797-5p, hsa-miR-483-5p, hsa-miR-484, hsa-miR-486-3p, hsa-miR-488-3p, hsa-miR-495-3p, hsa-miR-497-5p, hsa-miR-5000-3p, hsa-miR-5000-5p, hsa-miR-5002-5p, hsa-miR-5008-5p, hsa-miR-500b-3p, hsa-miR-5010-3p, hsa-miR-502-5p, hsa-miR-504-5p, hsa-miR-505-3p, hsa-miR-506-3p, hsa-miR-508-5p,
hsa-miR-5089-5p, hsa-miR-5094, hsa-miR-5100, hsa-miR-511-5p, hsa-miR-512-3p, hsa-miR-513a-5p, hsa-miR-513c-5p, hsa-miR-514b-5p, hsa-miR-515-5p, hsa-miR-516b-5p, hsa-miR-5186, hsa-miR-5189-5p, hsa-miR-518a-5p, hsa-miR-5196-5p, hsa-miR-5197-3p, hsa-miR-519d-3p, hsa-miR-519d-5p, hsa-miR-519e-5p, hsa-miR-520a-3p, hsa-miR-520a-5p, hsa-miR-520b-3p, hsa-miR-520c-3p, hsa-miR-520d-3p, hsa-miR-520e-3p, hsa-miR-520g-3p,
hsa-miR-520h, hsa-miR-525-5p, hsa-miR-526b-3p, hsa-miR-527, hsa-miR-532-5p, hsa-miR-539-5p, hsa-miR-543, hsa-miR-548aa, hsa-miR-548ae-3p, hsa-miR-548ah-3p, hsa-miR-548aj-3p, hsa-miR-548am-3p, hsa-miR-548an, hsa-miR-548ap-3p, hsa-miR-548aq-3p, hsa-miR-548as-3p, hsa-miR-548at-3p, hsa-miR-548at-5p, hsa-miR-548aw, hsa-miR-548ay-3p, hsa-miR-548az-5p, hsa-miR-548b-3p, hsa-miR-548c-3p, hsa-miR-548e-5p, hsa-miR-548j-3p,
hsa-miR-548m, hsa-miR-548n, hsa-miR-548s, hsa-miR-548t-3p, hsa-miR-548t-5p, hsa-miR-548v, hsa-miR-548x-3p, hsa-miR-550a-3-5p, hsa-miR-550a-5p, hsa-miR-550b-2-5p, hsa-miR-5572, hsa-miR-5582-3p, hsa-miR-5584-5p, hsa-miR-5586-3p, hsa-miR-5586-5p, hsa-miR-5589-5p, hsa-miR-5591-5p, hsa-miR-561-3p, hsa-miR-5681a, hsa-miR-5688, hsa-miR-5690, hsa-miR-5692b, hsa-miR-5692c, hsa-miR-5697, hsa-miR-5699-3p,
hsa-miR-570-3p, hsa-miR-5700, hsa-miR-5706, hsa-miR-573, hsa-miR-5739, hsa-miR-577, hsa-miR-580-3p, hsa-miR-582-5p, hsa-miR-588, hsa-miR-603, hsa-miR-605-5p, hsa-miR-607, hsa-miR-6076, hsa-miR-6077, hsa-miR-6081, hsa-miR-6083, hsa-miR-6089, hsa-miR-6090, hsa-miR-612, hsa-miR-6124, hsa-miR-6127, hsa-miR-6129, hsa-miR-6130, hsa-miR-6131, hsa-miR-6133,
hsa-miR-615-3p, hsa-miR-616-5p, hsa-miR-619-5p, hsa-miR-620, hsa-miR-621, hsa-miR-627-3p, hsa-miR-629-3p, hsa-miR-630, hsa-miR-6501-3p, hsa-miR-6501-5p, hsa-miR-6504-3p, hsa-miR-6506-5p, hsa-miR-6509-5p, hsa-miR-6512-3p, hsa-miR-6512-5p, hsa-miR-6513-5p, hsa-miR-6515-5p, hsa-miR-652-3p, hsa-miR-655-5p, hsa-miR-661, hsa-miR-670-3p, hsa-miR-6715a-3p, hsa-miR-6715b-3p, hsa-miR-6715b-5p, hsa-miR-6720-5p,
hsa-miR-6721-5p, hsa-miR-6726-5p, hsa-miR-6730-5p, hsa-miR-6734-3p, hsa-miR-6735-3p, hsa-miR-6737-5p, hsa-miR-6739-3p, hsa-miR-6748-5p, hsa-miR-6756-5p, hsa-miR-6757-3p, hsa-miR-6758-5p, hsa-miR-676-5p, hsa-miR-6763-5p, hsa-miR-6766-5p, hsa-miR-6768-3p, hsa-miR-6768-5p, hsa-miR-6775-3p, hsa-miR-6776-5p, hsa-miR-6778-5p, hsa-miR-6779-5p, hsa-miR-6780a-3p, hsa-miR-6780a-5p, hsa-miR-6782-3p, hsa-miR-6788-5p, hsa-miR-6797-3p,
hsa-miR-6797-5p, hsa-miR-6804-5p, hsa-miR-6807-5p, hsa-miR-6808-5p, hsa-miR-6810-5p, hsa-miR-6812-5p, hsa-miR-6819-3p, hsa-miR-6819-5p, hsa-miR-6823-5p, hsa-miR-6827-5p, hsa-miR-6830-3p, hsa-miR-6832-5p, hsa-miR-6838-5p, hsa-miR-6841-3p, hsa-miR-6844, hsa-miR-6849-3p, hsa-miR-6855-5p, hsa-miR-6856-5p, hsa-miR-6857-5p, hsa-miR-6860, hsa-miR-6861-5p, hsa-miR-6863, hsa-miR-6866-5p, hsa-miR-6868-3p, hsa-miR-6875-3p,
hsa-miR-6876-5p, hsa-miR-6877-3p, hsa-miR-6878-3p, hsa-miR-6881-3p, hsa-miR-6889-3p, hsa-miR-6893-3p, hsa-miR-6893-5p, hsa-miR-7-1-3p, hsa-miR-7-2-3p, hsa-miR-7-5p, hsa-miR-7106-5p, hsa-miR-7111-3p, hsa-miR-7150, hsa-miR-7151-3p, hsa-miR-7152-3p, hsa-miR-7152-5p, hsa-miR-7156-5p, hsa-miR-7157-5p, hsa-miR-7159-5p, hsa-miR-744-3p, hsa-miR-744-5p, hsa-miR-759, hsa-miR-765, hsa-miR-766-3p, hsa-miR-766-5p,
hsa-miR-769-5p, hsa-miR-7847-3p, hsa-miR-7852-3p, hsa-miR-8055, hsa-miR-8063, hsa-miR-8064, hsa-miR-8070, hsa-miR-8074, hsa-miR-8082, hsa-miR-8485, hsa-miR-877-3p, hsa-miR-877-5p, hsa-miR-887-5p, hsa-miR-891b, hsa-miR-9-5p, hsa-miR-920, hsa-miR-922, hsa-miR-92a-2-5p, hsa-miR-92a-3p, hsa-miR-93-3p, hsa-miR-93-5p, hsa-miR-939-3p, hsa-miR-940, hsa-miR-95-5p, hsa-miR-96-5p,
hsa-miR-99a-5p
